Organism: Homo sapiens
Source: DSigDB
Evidence: PubChem bioassay activity

Targets (1):
- PTGER2 (prostaglandin E receptor 2)

Compound: AC1NWAUW
